mitochondrial DNA depletion syndrome 12b
Drosophila melanogaster, Alliance of Genome Resources disease annotations

A mitochondrial DNA depletion syndrome that is characterized by childhood onset of slowly progressive hypertrophic cardiomyopathy and generalized skeletal myopathy resulting in exercise intolerance, muscle weakness, and atrophy, and has material basis in autosomal recessive inheritance of homozygous or compound heterozygous mutation in the the solute carrier family 25 member 4 on chromosome 4q35.

Identifier: DOID:0080335
Synonyms: autosomal recessive mitochondrial DNA depletion syndrome-12B; mitochondrial DNA depletion syndrome 12B (cardiomyopathic type) AR; mitochondrial DNA depletion syndrome 12B (cardiomyopathic type), autosomal recessive; MTDPS12B
Parent terms: is a cardiomyopathy; is a autosomal recessive disease; is a mitochondrial DNA depletion syndrome; is a mitochondrial myopathy
Evidence codes: IEA electronic annotation

Associated genes (2):
- Ant2 (Adenine nucleotide translocase 2): implicated via orthology, IEA based on PET9 (Sce), SLC25A4 (Hsa)
- sesB (stress-sensitive B): implicated via orthology, IEA based on PET9 (Sce), SLC25A4 (Hsa)
